# MP_ABNORMAL_MAMMARY_GLAND_NUMBER

Organism: Mus musculus
Source: MSigDB 2026.2.Mm, Mammalian Phenotype Ontology

anomaly in the expected number of the specialized accessory gland of the skin of mammals that secretes milk

Members (7):
- Dhx35 (DEAH-box helicase 35)
- Fgfr2 (fibroblast growth factor receptor 2)
- Hr (Hr, lysine demethylase and nuclear receptor corepressor)
- Lef1 (lymphoid enhancer binding factor 1)
- Nrg3 (neuregulin 3)
- Tbx3 (T-box 3)
- Trp63 (transformation related protein 63)

Exact source: MP:0013714
